Therapeutic Target Database, successful target

Drugs by highest clinical status
Approved: Ambrisentan (antagonist); LU302146 (antagonist); Macitentan (modulator); Bosentan (modulator); Sparsentan (antagonist)
Phase 3: PF-1228305 (antagonist); Darusentan (antagonist); Atrasentan (antagonist); Clazosentan (antagonist)
Phase 2: TBC-3711 (antagonist); BQ-123 (antagonist); YM-598 (antagonist); FR139317 (antagonist); PD-145065 (modulator)
Phase 1: PMZ-2123 (antagonist)
Withdrawn from market: TBC 11251 (TBC) (antagonist); Sitaxsentan (antagonist)
Discontinued in Phase 3: Zibotentan (antagonist)
Discontinued in Phase 2: 97-139 (antagonist); EDONENTAN HYDRATE (antagonist); BMS-193884 (modulator); Avosentan (antagonist); J-104132 (modulator); ENRASENTAN (modulator); SB-209670 (modulator)
Discontinued in Phase 1: A-216546 (antagonist); ZD-1611 (antagonist); SB-234551 (antagonist)
Phase 0: ET-1 (inhibitor)
Terminated: BMS-182874 (inhibitor); BQ-518 (modulator); PD-155080 (modulator); PD156707 (antagonist); MX-6120 (antagonist); 50-235 (modulator); BQ610 (antagonist); PD142893 (antagonist)
Investigative: [3H]BQ123 (antagonist); HJP-272 (antagonist); 2-HYDROXY-3,5-DIIODOBENZOIC ACID (inhibitor); Endothelin-2 (inhibitor); Asterric acid (inhibitor); [125I]PD151242 (antagonist); [3H]S0139 (antagonist); sarafotoxin S6b (agonist); PD164333 (antagonist); BMS-187308 (modulator); W-F-F-N--Y-Y-W (inhibitor); Bhg-F-N-Y-Y-W (inhibitor); PD-163140 (inhibitor); Ac-bhg-F-N-Y-Y-W (inhibitor); Trp-Ile-Ile-Asp-Leu-Hisc(Cys-Ser-Val-Tyr-Phe-Cys) (inhibitor); Trp-Ile-Ile-Asp-Leu-Hisc(Cys-Val-Tyr-Phe-Cys) (inhibitor); LU302872 (antagonist); Ac-w-F-F-N-Y-Y-W (inhibitor); 4-(4-butylpiperidin-1-yl)-1-o-tolylbutan-1-one (inhibitor)

Function: Mediates its action by association with G proteins that activate a phosphatidylinositol-calcium second messenger system. The rank order of binding affinities for ET-A is: ET1 > ET2 >> ET3. Receptor for endothelin-1.
Class: GPCR rhodopsin
Synonyms: HET-AR; Endothelin-1 receptor; Endothelin receptor type A; Endothelin receptor A; ETRA; ETA-R; ETA receptor; ETA; ET-A
Gene: EDNRA
Target: Endothelin A receptor (EDNRA)
